Organism: Homo sapiens
Source: miEAA, miRTarBase mature

microRNAs (35):
hsa-miR-4714-3p, hsa-miR-4309, hsa-miR-4294, hsa-miR-3926, hsa-miR-4421, hsa-miR-610, hsa-miR-411-5p, hsa-miR-187-3p, hsa-miR-3153, hsa-miR-6507-3p, hsa-miR-1289, hsa-miR-3190-5p, hsa-miR-6739-5p, hsa-miR-593-3p, hsa-miR-5699-3p, hsa-miR-4684-5p, hsa-miR-192-5p, hsa-miR-376c-3p, hsa-miR-3198, hsa-miR-4668-5p, hsa-miR-1283, hsa-miR-548s, hsa-miR-339-5p, hsa-miR-6504-3p, hsa-miR-1276,
hsa-miR-4719, hsa-miR-6813-3p, hsa-miR-6849-3p, hsa-miR-5692a, hsa-miR-6895-3p, hsa-miR-6733-5p, hsa-miR-215-5p, hsa-miR-6750-3p, hsa-miR-6732-3p, hsa-miR-432-5p

microRNA set: CENPA
